Organism: Homo sapiens
Source: Probes & Drugs

Targets (8):
- ADRA2B (adrenoceptor alpha 2B): biochemical pActivity 5.29
- ADRA2A (adrenoceptor alpha 2A): biochemical pActivity 5.29
- ADRA1A (adrenoceptor alpha 1A): biochemical pActivity 5.17
- ADRA1B (adrenoceptor alpha 1B): biochemical pActivity 5.17
- ADRA1D (adrenoceptor alpha 1D): biochemical pActivity 5.17
- ADRB1 (adrenoceptor beta 1): biochemical pActivity 4.32
- ADRB2 (adrenoceptor beta 2): biochemical pActivity 4.44
- ADRA2C (adrenoceptor alpha 2C): biochemical pActivity 5.29

Compound: PD181777
